Gene set: Juvenile Astrocytoma
Species: Homo sapiens
Database: Harmonizome dataset DisGeNET Gene-Disease Associations
Link: https://www.disgenet.org/browser/0/1/0/C1321865
Set type: disease
Association: gene-disease associations curated from genetic association studies
Measurement: genetic association by data aggregation from genome-wide association and other genetic association studies

Genes (17):
NES, IDH2, MMP15, PTK2, CHST15, LGALS3, MMP2, ENPP1, MMP14, AKT2, PTK2B, TP53, MMP16, IDH1, AKT1, GFAP, PROM1
